DNA damage checkpoint signaling
Sus scrofa, Gene Ontology annotations

A signal transduction process that contributes to a DNA damage checkpoint.

Identifier: GO:0000077
Synonyms: DNA damage checkpoint; signal transduction involved in DNA damage checkpoint
Parent terms: is a DNA integrity checkpoint signaling; is a signal transduction in response to DNA damage
Child terms with annotated genes: mitotic DNA damage checkpoint signaling (50)
Aspect: biological process
Evidence codes: IBA biological aspect of ancestor; IEA electronic annotation; ISS sequence or structural similarity

Genes annotated directly (6):
- ATM (ATM serine/threonine kinase): involved in, IBA; IEA; ISS
- ATR (ATR serine/threonine kinase): involved in, IBA; IEA
- DOT1L (DOT1 like histone lysine methyltransferase): involved in, IBA; IEA
- RAD1 (RAD1 checkpoint DNA exonuclease): involved in, IEA; IBA
- RHNO1 (RAD9-HUS1-RAD1 interacting nuclear orphan 1): involved in, IEA; IBA
- TP53BP1 (tumor protein p53 binding protein 1): involved in, IBA

Genes annotated directly: involved in, IEA (23):
ATRIP CHEK1 CLOCK CLSPN DONSON DTX3L E2F1 EIF2AK4 GNB1L H2AX HINFP HUS1 INTS7 MAP3K20 PARP9 PRPF19 RAD17 RAD9A RAD9B STK38 TIPRL TOPBP1 UFL1

Further genes annotated to more specific terms (42):
- TSNAX (translin associated factor X)
- TAOK3 (TAO kinase 3)
- EME2 (essential meiotic structure-specific endonuclease subunit 2)
- IER3 (immediate early response 3)
- BABAM2 (BRISC and BRCA1 A complex member 2)
- TRIM39 (tripartite motif containing 39)
- CDKN1A (cyclin dependent kinase inhibitor 1A)
- FOXN3 (forkhead box N3)
- RFWD3 (ring finger and WD repeat domain 3)
- FANCD2 (FA complementation group D2)
- UIMC1 (ubiquitin interaction motif containing 1)
- FZR1 (fizzy and cell division cycle 20 related 1)
- BRCA1 (BRCA1 DNA repair associated)
- PRKDC (protein kinase, DNA-activated, catalytic subunit)
- NEK11 (NIMA related kinase 11)
- MUS81 (MUS81 structure-specific endonuclease subunit)
- MBTPS1 (membrane bound transcription factor peptidase, site 1)
- TAOK1 (TAO kinase 1)
- ATF2 (activating transcription factor 2)
- TIPIN (TIMELESS interacting protein)
- NBN (nibrin)
- SDE2 (SDE2 telomere maintenance homolog)
- RPS27L (ribosomal protein S27 like)
- MRE11 (MRE11 homolog, double strand break repair nuclease)
- TAOK2 (TAO kinase 2)
- TIMELESS (timeless circadian regulator)
- WAC (WW domain containing adaptor with coiled-coil)
- DTL (denticleless E3 ubiquitin protein ligase homolog)
- BABAM1 (BRISC and BRCA1 A complex member 1)
- TICRR (TOPBP1 interacting checkpoint and replication regulator)
- PLK1 (polo like kinase 1)
- CCND1 (cyclin D1)
- FBXO31 (F-box protein 31)
- NOP53 (NOP53 ribosome biogenesis factor)
- BRSK1 (BR serine/threonine kinase 1)
- CHEK2 (checkpoint kinase 2)
- MRNIP (MRN complex interacting protein)
- ABRAXAS1 (abraxas 1, BRCA1 A complex subunit)
- BRCC3 (BRCA1/BRCA2-containing complex subunit 3)
- RINT1 (RAD50 interactor 1)
- EME1 (essential meiotic structure-specific endonuclease 1)
- BLM (BLM RecQ like helicase)
